oocyte
Danio rerio, ZFIN single-gene phenotypes, by affected structure or process

A female germ cell that has entered meiosis.

Identifier: ZFA:0001109
Parent terms: is a anatomical entity; is a germ line cell; part of ovarian follicle
Child terms with annotated genes: oocyte stage II (9); oocyte stage III (14); oocyte stage I (12); oocyte stage IV (14); oocyte stage V (9)
Aspect: zebrafish anatomy

Genes whose perturbation gives this phenotype (25):
- ar (androgen receptor): (degenerate) ar<ihb1225/ihb1225> ZDB-PUB-201002-170
- bmp15 (bone morphogenetic protein 15): (decreased amount) bmp15<uc31/uc31>; uc02Tg ZDB-PUB-160920-3; (degeneration) bmp15<uc31/uc31>; uc02Tg ZDB-PUB-160920-3; (maturity) WT + MO1-bmp15 ZDB-PUB-081008-17
- buc (bucky ball): (mitochondrial cloud absent) buc<p106re/+> ZDB-PUB-140410-22; (mitochondrial cloud absent) buc<p106re/p106re> ZDB-PUB-140410-22; (physical object quality) buc<p106re/p106re> ZDB-PUB-080630-14; 2 more
- cox7a2l (cytochrome c oxidase subunit 7A2 like): (decreased amount) cox7a2l<brn2/brn2> ZDB-PUB-200606-11; (decreased amount) cox7a2l<brn1/brn1> ZDB-PUB-200606-11
- cyp19a1a (cytochrome P450 family 19 subfamily A member 1a): (apoptotic process premature) cyp19a1a<uc43/uc43>; uc02Tg ZDB-PUB-160920-3; (apoptotic process premature) cyp19a1a<uc38/uc38>; uc02Tg ZDB-PUB-160920-3
- epg5 (ectopic P-granules 5 autophagy tethering factor): (atretic) epg5<ia31/ia31> ZDB-PUB-190227-20
- foxl2a (forkhead box L2a): (reproductive senescence increased occurrence) foxl2a<ihb172/ihb172> (AB) ZDB-PUB-170215-4
- foxl2b (forkhead box L2b): (reproductive senescence increased occurrence) foxl2b<ihb173/ihb173> (AB) ZDB-PUB-170215-4
- foxp3a (forkhead box P3a): (degeneration) foxp3a<ihb419/ihb419> (AB) ZDB-PUB-201215-4
- gnav1 (guanine nucleotide binding protein (G protein) alpha v1): (fertilization decreased rate) gnav1<uk10/uk10> (AB/TU) ZDB-PUB-240511-4
- gnrh2 (gonadotropin releasing hormone 2): (decreased size) gnrh2<zf3139/zf3139> ZDB-PUB-190406-19
- hbs1l (HBS1 like translational GTPase): (viability) hbs1l<vbc10/vbc10> ZDB-PUB-210220-11
- hwa (huluwa): (decreased amount) hwa<tsu01sm> ZDB-PUB-181127-52
- lrif1 (ligand dependent nuclear receptor interacting factor 1): (increased amount) lrif1<ns304/ns304> (AB) ZDB-PUB-220625-1; (increased amount) lrif1<ns304/+> (AB) ZDB-PUB-220625-1
- nanos3 (nanos homolog 3): (absent) nanos3<fh49/fh49> (AB) ZDB-PUB-070413-7
- nedd8 (NEDD8 ubiquitin like modifier): (degenerate) nedd8<ihb1227/ihb1227> ZDB-PUB-201002-170
- pax2a (paired box 2a): (decreased amount) pax2a<szu2/szu2> ZDB-PUB-201002-185
- sinhcaf (SIN3-HDAC complex associated factor): (decreased amount) sinhcaf<ihb655/ihb655> (AB) ZDB-PUB-220510-20
- smchd1 (structural maintenance of chromosomes flexible hinge domain containing 1): (absent) smchd1<ns303/ns303> (AB) ZDB-PUB-220625-1; (increased amount) smchd1<ns301/+> (AB) ZDB-PUB-220625-1; (increased amount) smchd1<ns301/ns301> (AB) ZDB-PUB-220625-1; 1 more
- sphk2 (sphingosine kinase 2): (sphingosine increased amount) sphk2<wcm2/wcm2> ZDB-PUB-170929-3; (sphingoid 1-phosphate absent) sphk2<wcm2/wcm2> ZDB-PUB-170929-3; (increased amount) sphk2<wcm2/wcm2> ZDB-PUB-170929-3
- tdrd12 (tudor domain containing 12): (absent) tdrd12<ihb223/ihb223> ZDB-PUB-170608-4
- tdrd6a (tudor domain containing 6a): (mitochondrial cloud decreased size) tdrd6a<mz0d6d7/mz0d6d7> (AB/TU) ZDB-PUB-180808-17; (mitochondrial cloud morphology) tdrd6a<mz0d6d7/mz0d6d7> (AB/TU) ZDB-PUB-180808-17
- vtg3 (vitellogenin 3, phosvitinless): (fertilization decreased rate) vtg3<inr102/inr102> (TU) ZDB-PUB-190807-7
- zar1 (zygote arrest 1): (cortical granule increased size) zar1<gd5/gd5> (TU) ZDB-PUB-161204-2; (cortical granule decreased amount) zar1<gd5/gd5> (TU) ZDB-PUB-161204-2
- zfyve26 (zinc finger, FYVE domain containing 26): (secretory granule accumulation oocyte) zfyve26<p96re/p96re> ZDB-PUB-140627-5

Further genes annotated to more specific terms (24):
gper1, pex2, dchs1b, pgr, paqr5a, wwtr1, npm2a, grip2a, mettl3, dmrt1, pgrmc1, slc39a11, gsdf, bmpr1bb, cyp11c1, npm2b, lhb, paqr7a, pgrmc2, ddx5, ybx1, dio2, macf1a, sox3
